Transcription factor: Pou3f4 (POU domain, class 3, transcription factor 4)
Species: Mus musculus
Database: TFLink, small- and large-scale evidence

Targets (2):
- Epha4 (Eph receptor A4)
- Otx2 (orthodenticle homeobox 2)
